Organism: Rattus norvegicus
Source: Reactome, Enrichment Map gene sets
Note: members projected from human orthologs

Genes (3):
Bmf, Dynll2, Mapk8

Pathway: Activation of BMF and translocation to mitochondria
Identifier: 10184373
